# cutaneous lupus erythematosus

Organism: Homo sapiens
Source: DISEASES (Jensen lab), experiments channel; confidence from 1 to 5

A lupus erythematosus that causes skin lesions on parts of the body that are exposed to sunlight.

Genes annotated directly: confidence 1, TIGA (29):
- HLA-DRB1 (major histocompatibility complex, class II, DR beta 1)
- OR5V1 (olfactory receptor family 5 subfamily V member 1)
- OR10C1 (olfactory receptor family 10 subfamily C member 1)
- CCHCR1 (coiled-coil alpha-helical rod protein 1)
- OR12D2 (olfactory receptor family 12 subfamily D member 2)
- TUBB (tubulin beta class I)
- MUC22 (mucin 22)
- UBD (ubiquitin like modifier D)
- MAS1L (MAS1 proto-oncogene like, G protein-coupled receptor)
- PSORS1C2 (psoriasis susceptibility 1 candidate 2)
- IER3 (immediate early response 3)
- HLA-DQA1 (major histocompatibility complex, class II, DQ alpha 1)
- PSORS1C1 (psoriasis susceptibility 1 candidate 1)
- SFTA2 (surfactant associated 2)
- OR2H2 (olfactory receptor family 2 subfamily H member 2)
- POU5F1 (POU class 5 homeobox 1)
- MUCL3 (mucin like 3)
- VARS2 (valyl-tRNA synthetase 2, mitochondrial)
- GABBR1 (gamma-aminobutyric acid type B receptor subunit 1)
- TCF19 (transcription factor 19)
- C6orf15 (chromosome 6 open reading frame 15)
- MUC21 (mucin 21, cell surface associated)
- RPP21 (ribonuclease P subunit p21)
- GTF2H4 (general transcription factor IIH subunit 4)
- OR11A1 (olfactory receptor family 11 subfamily A member 1)
- OR2H1 (olfactory receptor family 2 subfamily H member 1)
- TRIM39 (tripartite motif containing 39)
- FLOT1 (flotillin 1)
- MDC1 (mediator of DNA damage checkpoint 1)

Genes annotated directly: confidence 2, TIGA (25):
- ABHD16A (abhydrolase domain containing 16A, phospholipase)
- AIF1 (allograft inflammatory factor 1)
- APOM (apolipoprotein M)
- BAG6 (BAG cochaperone 6)
- C6orf47 (chromosome 6 open reading frame 47)
- CLIC1 (CLIC family member 1)
- CSNK2B (casein kinase 2 beta)
- DDAH2 (DDAH family member 2, ADMA-independent)
- DDR1 (discoidin domain receptor tyrosine kinase 1)
- GPANK1 (G-patch domain and ankyrin repeats 1)
- LST1 (leukocyte specific transcript 1)
- LTA (lymphotoxin alpha)
- LTB (lymphotoxin beta)
- LY6G5B (lymphocyte antigen 6 family member G5B)
- LY6G5C (lymphocyte antigen 6 family member G5C)
- LY6G6C (lymphocyte antigen 6 family member G6C)
- LY6G6D (lymphocyte antigen 6 family member G6D)
- LY6G6F (lymphocyte antigen 6 family member G6F)
- MPIG6B (megakaryocyte and platelet inhibitory receptor G6b)
- MSH5 (mutS homolog 5)
- NCR3 (natural cytotoxicity triggering receptor 3)
- PRRC2A (proline rich coiled-coil 2A)
- SAPCD1 (suppressor APC domain containing 1)
- TNF (tumor necrosis factor)
- VWA7 (von Willebrand factor A domain containing 7)

Identifier: DOID:0050169
Synonyms: subacute cutaneous lupus erythematosus
Parent terms: is a skin disease; is a connective tissue disease; is a lupus erythematosus
